Organism: Pseudomonas aeruginosa PAO1
Source: Gene Ontology annotations
Aspect: molecular function
Evidence codes: IBA biological aspect of ancestor

Genes annotated directly (2):
- fruA (PTS system fructose-specific transporter subunit IIBC): enables, IBA
- PA3761: enables, IBA

GO term: protein-phosphocysteine-sugar phosphotransferase activity
Catalysis of the PEP-dependent, phosphoryl transfer-driven transport of substances across a membrane. The transport happens by catalysis of the reaction: protein S-phosphocysteine + sugar(out) = protein cysteine + sugar phosphate(in). This differs from primary and secondary active transport in that the solute is modified during transport.
Identifier: GO:0090563
Parent terms: is a carbohydrate transmembrane transporter activity; is a phosphotransferase activity, alcohol group as acceptor; is a active transmembrane transporter activity
